Organism: Danio rerio
Source: Alliance of Genome Resources disease annotations
Evidence codes: IEA electronic annotation

Associated genes (1):
- sigmar1 (sigma receptor chaperone 1): implicated via orthology, IEA based on ERG2 (Sce), SIGMAR1 (Hsa)

Disease: amyotrophic lateral sclerosis type 16
An amyotrophic lateral sclerosis that has material basis in mutation in the SIGMAR1 gene (SETX) on chromosome 9.
Identifier: DOID:0060207
Synonyms: ALS16; amyotrophic lateral sclerosis 16; amyotrophic lateral sclerosis 16, juvenile
Parent terms: is a amyotrophic lateral sclerosis
